Signature: Kidney_Zhao06_259genes
Species: Homo sapiens
Database: GeneSigDB
Description: Table S1: The 259 Genes Predicting Survival Identified Using SPC
Tissue: Kidney
Study organism: Human
Platform: Custom cDNA Array
Source paper: PMID 16318415, TableS11

Genes (234):
ALDH6A1, CPM, LRP2, ALDH3A2, TBC1D8B, ZC3H6, TTLL7, SYNPO, ELMO1, FZD2, IL33R, AC008074.1, TTC39B, HLF, NCF1, ANK3, TMTC1, HLA-DMA, MINDY3, KLF2, SEMA6A, CDKN1B, ANKRD40, GRB10, TM7SF3,
ST8SIA4, OPTN, VCAM1, CC2D2A, PLCB1, GAS2L3, PRXL2A, TDRP, SUB1, LDB2, TGFBR3, POLR1E, WDR41, CTPS1, BAG2, ELP3, DIXDC1, MYO9A, S1PR3, ZNF248, LDAF1, GSTA4, MEF2C, EDN1, DCBLD2,
TACC1, FAM13A, HOXA4, TAFAZZIN, NEBL, PFN2, RGL1, ALPK2, PECAM1, ACOT7, PDE4DIP, SLC1A3, IVNS1ABP, RHOBTB1, PODXL, RELL1, ANKRD44, ASAP1, SIK3, SLC7A5, SCAND2P, CDH1, A2M, CEPT1, FAM110C,
ACAA2, TMTC2, PCSK6, NREP, VEPH1, RAPGEF5, GNAS, NPTX2, ENPP2, RBM22, SYBU, ZNF395, NPL, EHBP1, PLPBP, FAM131C, PAG1, IFITM1, ATXN7L1, RGS5, GSKIP, FNBP1L, NTN4, CRYBG1, TCF4,
NEDD9, SLC36A1, UGT2B4, SORBS2, AC026703.1, FRMD3, SGK1, SPRY1, PANK1, SEL1L3, PER2, IRX3, NSFL1C, L1CAM, RNASE4, ARHGAP26, CPNE8, HLA-DRB1, AK4, ACSM2A, ZNF189, VAMP8, MPZL2, CDH8, CYB5D1,
IRAG2, LGALS8, CFHR1, NECTIN3, NFIB, GSTA2, LRATD2, TNFAIP8, GM2A, GBP3, SGSM3, BNIP3L, SYN3, IQCK, HILPDA, SH3BGRL2, VAV3, LGALS2, ITGA6, PLGLB2, AR, GPC6, SH3YL1, TGFA, EDNRB,
ABLIM1, ARID5B, SRGAP2, AGL, TFPI, CD36, FBXO25, STC1, FLT1, FGD5, TFAP2C, CD86, UGT2B7, SEPSECS, MID1, CLTRN, F2RL1, AFAP1L1, EBF1, CALD1, MASP1, SOX5, UBE3A, ITGA2, BCL2,
CD83, CMBL, GNG11, NHSL1, LIFR, PCOLCE2, APOLD1, YPEL2, CYB5A, ESM1, SLC5A12, MAML2, POU5F1, PPP4R3A, NEO1, IRF2BP2, SLC47A1, SPINT2, CYP4V2, INSR, CD52, PALMD, CD34, A1CF, SORL1,
AOX1, SLCO3A1, RERG, HLA-DRB5, CCL4L2, EPAS1, PPARGC1A, PDK4, KCNIP4, ENPP3, PRPS2, RAB11FIP3, DDAH1, CCDC198, DENND11, MTUS1, NADK, CDH13, LOX, NKAPD1, GBP1, NFIA, PLPP3, S100A4, PALM2AKAP2,
MECOM, NPR3, TNFAIP6, ZNF704, CENPE, MTARC2, EGLN3, AC010859.1, NME2
